# regulation of membrane repolarization

Organism: Rattus norvegicus
Source: Gene Ontology annotations
Aspect: biological process
Evidence codes: IBA biological aspect of ancestor; IDA direct assay; IEA electronic annotation; IMP mutant phenotype; ISO sequence orthology

Any process that modulates the establishment or extent of a membrane potential in the polarizing direction towards the resting potential, usually from positive to negative.

Genes annotated directly (7):
- Adcy10 (adenylate cyclase 10): involved in, IMP PMID:32664470
- Akap6 (A-kinase anchoring protein 6): involved in, IBA; ISO
- Kcne2 (potassium voltage-gated channel subfamily E regulatory subunit 2): involved in, IDA PMID:10219239; ISO
- Mir29b-3 (microRNA mir-29b-3): acts upstream of, ISO
- Mir29b1 (microRNA 29b-1): acts upstream of, ISO
- Mir29b2 (microRNA 29b-2): acts upstream of, ISO
- Mir30d (microRNA 30d): acts upstream of, IMP (occurs in regular atrial cardiac myocyte) PMID:27180889; ISO

Genes annotated directly: involved in, ISO (6):
- Akap7 (A-kinase anchoring protein 7)
- Akap9 (A-kinase anchoring protein 9)
- Casq2 (calsequestrin 2)
- Kcnh2 (potassium voltage-gated channel subfamily H member 2)
- Kcnq1 (potassium voltage-gated channel subfamily Q member 1)
- Ywhae (tyrosine 3-monooxygenase/tryptophan 5-monooxygenase activation protein, epsilon)

Genes annotated directly: involved in, IEA; ISO (4):
- Kcne5 (potassium voltage-gated channel subfamily E regulatory subunit 5)
- Kcnip2 (potassium voltage-gated channel interacting protein 2)
- Kcnj2 (potassium inwardly-rectifying channel, subfamily J, member 2)
- Nedd4l (NEDD4 like E3 ubiquitin protein ligase)

Further genes annotated to more specific terms (28):
Snta1, Mir3582, Kcne4, Wdr1, Cacna1d, Scn5a, Mir1, Mir1a-1, Mir133a1, Sptbn4, Gja1, Cav3, Cacnb3, Kcna5, Nos1ap, Cacna2d1, Kcne1, Nppa, Gja5, Flna, Rnf207, Scn4b, Cav1, Kcne3, Scn1b,
Zmpste24, Kcnh6, Ank2

Identifier: GO:0060306
Parent terms: is a regulation of membrane potential; is a regulation of biological process
Regulates: regulates membrane repolarization
Child terms with annotated genes: regulation of membrane repolarization during action potential (12); regulation of cardiac muscle cell membrane repolarization (32)
